GO term: siderophore metabolic process
Species: Escherichia coli K-12
Database: Gene Ontology annotations
Description: The chemical reactions and pathways involving siderophores, low molecular weight Fe(III)-chelating substances made by aerobic or facultatively anaerobic bacteria, especially when growing under iron deficient conditions. The complexes of Fe(3+)-siderophores have very high stability constants and are taken up by specific transport systems by microorganisms; the subsequent release of iron requires enzymatic action.
Identifier: GO:0009237
Synonyms: siderophore metabolism
Parent terms: is a secondary metabolic process
Child terms with annotated genes: siderophore biosynthetic process (10); siderophore catabolic process (1)
Aspect: biological process
Evidence codes: IBA biological aspect of ancestor

Genes annotated directly (1):
- entD (phosphopantetheinyl transferase EntD): involved in, IBA

Further genes annotated to more specific terms (10):
- ahpC (alkyl hydroperoxide reductase, AhpC component)
- entA (2,3-dihydro-2,3-dihydroxybenzoate dehydrogenase)
- entB (enterobactin synthase component B)
- entC (isochorismate synthase EntC)
- entE (2,3-dihydroxybenzoate-AMP ligase)
- entF (apo-serine activating enzyme)
- entH (proofreading thioesterase in enterobactin biosynthesis)
- fadK (medium-chain-fatty-acid--CoA ligase)
- fes (ferric enterobactin esterase)
- ybdZ (enterobactin biosynthesis protein YbdZ)
